# Crizotinib

Organism: Homo sapiens
Source: DSigDB
Evidence: kinase inhibitor profiling, LINCS panel

Targets (136):
- ABL1 (ABL proto-oncogene 1, non-receptor tyrosine kinase): 0.0% of control activity at 10uM; 0.1% of control activity at 10uM; 0.2% of control activity at 10uM; 13.0% of control activity at 10uM
- ABL2 (ABL proto-oncogene 2, non-receptor tyrosine kinase): 0.9% of control activity at 10uM
- ACVR1 (activin A receptor type 1): 0.6% of control activity at 10uM
- ACVR1B (activin A receptor type 1B): 9.0% of control activity at 10uM
- ALK (ALK receptor tyrosine kinase): 8.6% of control activity at 10uM
- ANKK1 (ankyrin repeat and kinase domain containing 1): 4.2% of control activity at 10uM
- AURKA (aurora kinase A): 3.2% of control activity at 10uM
- AURKB (aurora kinase B): 0.3% of control activity at 10uM
- AURKC (aurora kinase C): 3.4% of control activity at 10uM
- AXL (AXL receptor tyrosine kinase): 5.3% of control activity at 10uM
- BLK (BLK proto-oncogene, Src family tyrosine kinase): 1.2% of control activity at 10uM
- BMP2K (BMP2 inducible kinase): 0.5% of control activity at 10uM
- BMPR1B (bone morphogenetic protein receptor type 1B): 0.2% of control activity at 10uM
- CAMKK2 (calcium/calmodulin dependent protein kinase kinase 2): 8.8% of control activity at 10uM
- CASK (calcium/calmodulin dependent serine protein kinase): 0.5% of control activity at 10uM
- CDK11A (cyclin dependent kinase 11A): 0.4% of control activity at 10uM
- CDK11B (cyclin dependent kinase 11B): 0.1% of control activity at 10uM
- CDK7 (cyclin dependent kinase 7): 1.2% of control activity at 10uM
- CDKL2 (cyclin dependent kinase like 2): 5.4% of control activity at 10uM
- COQ8B (coenzyme Q8B): 3.4% of control activity at 10uM
- CSF1R (colony stimulating factor 1 receptor): 0.2% of control activity at 10uM
- DCLK1 (doublecortin like kinase 1): 2.0% of control activity at 10uM
- DCLK2 (doublecortin like kinase 2): 1.2% of control activity at 10uM
- DDR1 (discoidin domain receptor tyrosine kinase 1): 0.4% of control activity at 10uM
- DDR2 (discoidin domain receptor tyrosine kinase 2): 0.0% of control activity at 10uM
- DMPK (DM1 protein kinase): 1.6% of control activity at 10uM
- DSTYK (dual serine/threonine and tyrosine protein kinase): 1.6% of control activity at 10uM
- DYRK2 (dual specificity tyrosine phosphorylation regulated kinase 2): 9.6% of control activity at 10uM
- EPHA1 (EPH receptor A1): 0.9% of control activity at 10uM
- EPHA2 (EPH receptor A2): 1.5% of control activity at 10uM
- EPHA3 (EPH receptor A3): 11.0% of control activity at 10uM
- EPHA4 (EPH receptor A4): 6.0% of control activity at 10uM
- EPHA5 (EPH receptor A5): 1.8% of control activity at 10uM
- EPHA6 (EPH receptor A6): 0.7% of control activity at 10uM
- EPHA7 (EPH receptor A7): 0.3% of control activity at 10uM
- EPHA8 (EPH receptor A8): 0.2% of control activity at 10uM
- EPHB1 (EPH receptor B1): 0.2% of control activity at 10uM
- EPHB4 (EPH receptor B4): 4.8% of control activity at 10uM
- EPHB6 (EPH receptor B6): 0.2% of control activity at 10uM
- FER (FER tyrosine kinase): 2.0% of control activity at 10uM
- FES (FES proto-oncogene, tyrosine kinase): 2.7% of control activity at 10uM
- FGR (FGR proto-oncogene, Src family tyrosine kinase): 6.8% of control activity at 10uM
- FLT3 (fms related receptor tyrosine kinase 3): 7.8% of control activity at 10uM; 2.0% of control activity at 10uM; 5.6% of control activity at 10uM; 11.0% of control activity at 10uM
- FRK (fyn related Src family tyrosine kinase): 15.0% of control activity at 10uM
- FYN (FYN proto-oncogene, Src family tyrosine kinase): 10.0% of control activity at 10uM
- GRK4 (G protein-coupled receptor kinase 4): 14.0% of control activity at 10uM
- HIPK4 (homeodomain interacting protein kinase 4): 15.0% of control activity at 10uM
- IGF1R (insulin like growth factor 1 receptor): 0.9% of control activity at 10uM
- IKBKB (inhibitor of nuclear factor kappa B kinase subunit beta): 14.0% of control activity at 10uM
- INSR (insulin receptor): 0.2% of control activity at 10uM
- INSRR (insulin receptor related receptor): 0.3% of control activity at 10uM
- IRAK1 (interleukin 1 receptor associated kinase 1): 0.0% of control activity at 10uM
- IRAK3 (interleukin 1 receptor associated kinase 3): 1.0% of control activity at 10uM
- JAK1 (Janus kinase 1): 1.8% of control activity at 10uM; 0.5% of control activity at 10uM
- JAK2 (Janus kinase 2): 1.4% of control activity at 10uM
- JAK3 (Janus kinase 3): 0.7% of control activity at 10uM
- KIT (KIT proto-oncogene, receptor tyrosine kinase): 7.0% of control activity at 10uM
- LCK (LCK proto-oncogene, Src family tyrosine kinase): 0.2% of control activity at 10uM
- LIMK1 (LIM domain kinase 1): 2.7% of control activity at 10uM
- LIMK2 (LIM domain kinase 2): 4.6% of control activity at 10uM
- LTK (leukocyte receptor tyrosine kinase): 0.3% of control activity at 10uM
- LYN (LYN proto-oncogene, Src family tyrosine kinase): 13.0% of control activity at 10uM
- MAP3K1 (mitogen-activated protein kinase kinase kinase 1): 4.4% of control activity at 10uM
- MAP3K12 (mitogen-activated protein kinase kinase kinase 12): 9.0% of control activity at 10uM
- MAP3K13 (mitogen-activated protein kinase kinase kinase 13): 10.0% of control activity at 10uM
- MAP3K19 (mitogen-activated protein kinase kinase kinase 19): 2.4% of control activity at 10uM
- MAP3K2 (mitogen-activated protein kinase kinase kinase 2): 0.1% of control activity at 10uM
- MAP3K3 (mitogen-activated protein kinase kinase kinase 3): 0.2% of control activity at 10uM
- MAP3K7 (mitogen-activated protein kinase kinase kinase 7): 8.2% of control activity at 10uM
- MAP4K1 (mitogen-activated protein kinase kinase kinase kinase 1): 4.6% of control activity at 10uM
- MAP4K2 (mitogen-activated protein kinase kinase kinase kinase 2): 0.0% of control activity at 10uM
- MAP4K3 (mitogen-activated protein kinase kinase kinase kinase 3): 1.3% of control activity at 10uM
- MAP4K5 (mitogen-activated protein kinase kinase kinase kinase 5): 0.6% of control activity at 10uM
- MAPK7 (mitogen-activated protein kinase 7): 0.1% of control activity at 10uM
- MARK3 (microtubule affinity regulating kinase 3): 7.2% of control activity at 10uM
- MERTK (MER proto-oncogene, tyrosine kinase): 2.1% of control activity at 10uM
- MET (MET proto-oncogene, receptor tyrosine kinase): 0.1% of control activity at 10uM; 6.2% of control activity at 10uM; 1.7% of control activity at 10uM
- MKNK2 (MAPK interacting serine/threonine kinase 2): 11.0% of control activity at 10uM
- MST1R (macrophage stimulating 1 receptor): 0.3% of control activity at 10uM
- MUSK (muscle associated receptor tyrosine kinase): 0.3% of control activity at 10uM
- NEK7 (NIMA related kinase 7): 6.7% of control activity at 10uM
- NEK9 (NIMA related kinase 9): 6.2% of control activity at 10uM
- NIM1K (NIM1 serine/threonine protein kinase): 12.0% of control activity at 10uM
- NTRK1 (neurotrophic receptor tyrosine kinase 1): 0.1% of control activity at 10uM
- NTRK2 (neurotrophic receptor tyrosine kinase 2): 0.2% of control activity at 10uM
- NTRK3 (neurotrophic receptor tyrosine kinase 3): 0.4% of control activity at 10uM
- NUAK1 (NUAK family kinase 1): 0.7% of control activity at 10uM
- NUAK2 (NUAK family kinase 2): 5.5% of control activity at 10uM
- PAK3 (p21 (RAC1) activated kinase 3): 5.8% of control activity at 10uM
- PIP4K2B (phosphatidylinositol-5-phosphate 4-kinase type 2 beta): 3.8% of control activity at 10uM
- PIP5K1A (phosphatidylinositol-4-phosphate 5-kinase type 1 alpha): 0.1% of control activity at 10uM
- PLK4 (polo like kinase 4): 0.1% of control activity at 10uM
- PRKAA1 (protein kinase AMP-activated catalytic subunit alpha 1): 8.0% of control activity at 10uM
- PRKD1 (protein kinase D1): 2.4% of control activity at 10uM
- PRKD2 (protein kinase D2): 3.3% of control activity at 10uM
- PRKD3 (protein kinase D3): 3.0% of control activity at 10uM
- PTK2 (protein tyrosine kinase 2): 0.0% of control activity at 10uM
- PTK2B (protein tyrosine kinase 2 beta): 1.1% of control activity at 10uM
- RIOK1 (RIO kinase 1): 3.4% of control activity at 10uM
- RIOK3 (RIO kinase 3): 3.4% of control activity at 10uM
- RIPK1 (receptor interacting serine/threonine kinase 1): 5.0% of control activity at 10uM
- RIPK2 (receptor interacting serine/threonine kinase 2): 11.0% of control activity at 10uM
- RIPK4 (receptor interacting serine/threonine kinase 4): 8.2% of control activity at 10uM
- ROCK1 (Rho associated coiled-coil containing protein kinase 1): 4.0% of control activity at 10uM
- ROCK2 (Rho associated coiled-coil containing protein kinase 2): 8.0% of control activity at 10uM
- ROS1 (ROS proto-oncogene 1, receptor tyrosine kinase): 1.1% of control activity at 10uM
- RPS6KB1 (ribosomal protein S6 kinase B1): 1.8% of control activity at 10uM
- SBK1 (SH3 domain binding kinase 1): 6.0% of control activity at 10uM
- SBK3 (SH3 domain binding kinase family member 3): 3.4% of control activity at 10uM
- SIK2 (salt inducible kinase 2): 12.0% of control activity at 10uM
- SLK (STE20 like kinase): 0.1% of control activity at 10uM
- SRC (SRC proto-oncogene, non-receptor tyrosine kinase): 0.6% of control activity at 10uM
- SRPK3 (SRSF protein kinase 3): 15.0% of control activity at 10uM
- STK10 (serine/threonine kinase 10): 0.0% of control activity at 10uM
- STK26 (serine/threonine kinase 26): 13.0% of control activity at 10uM
- STK3 (serine/threonine kinase 3): 0.0% of control activity at 10uM
- STK35 (serine/threonine kinase 35): 3.2% of control activity at 10uM
- STK4 (serine/threonine kinase 4): 3.9% of control activity at 10uM
- SYK (spleen associated tyrosine kinase): 10.0% of control activity at 10uM
- TAOK1 (TAO kinase 1): 1.2% of control activity at 10uM
- TAOK2 (TAO kinase 2): 0.9% of control activity at 10uM
- TAOK3 (TAO kinase 3): 1.4% of control activity at 10uM
- TBK1 (TANK binding kinase 1): 8.7% of control activity at 10uM
- TEK (TEK receptor tyrosine kinase): 1.0% of control activity at 10uM
- TESK1 (testis associated actin remodelling kinase 1): 3.4% of control activity at 10uM
- TGFBR1 (transforming growth factor beta receptor 1): 4.0% of control activity at 10uM
- TIE1 (tyrosine kinase with immunoglobulin like and EGF like domains 1): 4.4% of control activity at 10uM
- TNK1 (tyrosine kinase non receptor 1): 7.1% of control activity at 10uM
- TNK2 (tyrosine kinase non receptor 2): 2.8% of control activity at 10uM
- TNNI3K (TNNI3 interacting kinase): 2.4% of control activity at 10uM
- TXK (TXK tyrosine kinase): 5.9% of control activity at 10uM
- TYK2 (tyrosine kinase 2): 2.3% of control activity at 10uM; 14.0% of control activity at 10uM
- TYRO3 (TYRO3 protein tyrosine kinase): 4.6% of control activity at 10uM
- ULK1 (unc-51 like autophagy activating kinase 1): 1.0% of control activity at 10uM
- ULK2 (unc-51 like autophagy activating kinase 2): 4.7% of control activity at 10uM
- ULK3 (unc-51 like kinase 3): 8.8% of control activity at 10uM
